Drug targets in DrugBank (Homo sapiens), drug, status and target genes

Octocrylene (approved): ESR1, ESR2
Ormeloxifene (experimental): ESR1, ESR2
Ospemifene (approved): ESR1
Pipendoxifene (status not stated): ESR1, ESR2
Polyestradiol phosphate (approved): ESR1
Promestriene (status not stated): ESR1
Propyl Gallate (status not stated): ESR1
Quinestrol (approved): ESR1
Ractopamine (status not stated): ESR1
Synthetic Conjugated Estrogens, A (approved): ESR1
Synthetic Conjugated Estrogens, B (approved): ESR1
TAS-108 (status not stated): ESR1, ESR2
Tibolone (approved): ESR1
(3aS,4R,9bR)-2,2-difluoro-4-(4-hydroxyphenyl)-6-(methoxymethyl)-1,2,3,3a,4,9b-hexahydrocyclopenta[c]chromen-8-ol (experimental): ESR2
(9aS)-4-bromo-9a-butyl-7-hydroxy-1,2,9,9a-tetrahydro-3H-fluoren-3-one (experimental): ESR2
4-(2-{[4-{[3-(4-Chlorophenyl)Propyl]Sulfanyl}-6-(1-Piperazinyl)-1,3,5-Triazin-2-Yl]Amino}Ethyl)Phenol (experimental): ESR2
4-(6-HYDROXY-BENZO[D]ISOXAZOL-3-YL)BENZENE-1,3-DIOL (experimental): ESR2
5-Alpha-Androstane-3-Beta,17beta-Diol (experimental): ESR2
MF101 (status not stated): ESR2
1-CYCLOHEXYL-N-{[1-(4-METHYLPHENYL)-1H-INDOL-3-YL]METHYL}METHANAMINE (experimental): ESRRA
Dexamethasone palmitate (status not stated): ESRRA
4-HYDROXY-N'-(4-ISOPROPYLBENZYL)BENZOHYDRAZIDE (experimental): ESRRG, NRIP1
Afimoxifene (status not stated): ESRRG, SHBG, NR1I2, TFF1, ESRRA, ESR1, ESR2
Amcinonide (approved): ESRRG, NR3C1, ESRRA, ANXA1, ESRRB
Auranofin (approved): ESRRG, PRDX5, IKBKB, ESRRA, ESRRB
Bisphenol A (experimental): ESRRG, AR, ESR2
Bisphenol Z (experimental): ESRRG
Cholic Acid (approved): ESRRG, FECH, COX6C, GPBAR1, CES1, ADH1C, COX6B1, MT-CO3, MT-CO2, NR1H4, COX7B, MT-CO1, FABP6, COX4I1, COX5B, COX7C, COX5A, COX6A2, COX7A1, PLA2G1B, COX8A
Cortisone acetate (approved): ESRRG, NR3C1, ESRRA, ANXA1, ESRRB
Desonide (approved): ESRRG, NR3C1, ESRRA, ESRRB
Desoximetasone (approved): ESRRG, NR3C1, ESRRA, ESRRB
Diethylstilbestrol (approved, withdrawn): ESRRG, SHBG, NR1I2, NCOA2, ESRRA, ESR1, AR, ESR2, ESRRB
Estradiol acetate (approved): ESRRG, HSD17B2, NR1I2, GPER1, MT-ATP6, BECN1, NCOA2, CHRNA4, ESR1, ESR2
Estradiol benzoate (approved): ESRRG, HSD17B2, NR1I2, GPER1, MT-ATP6, BECN1, NCOA2, CHRNA4, ESR1, ESR2
Estradiol cypionate (approved): ESRRG, HSD17B2, NR1I2, GPER1, MT-ATP6, BECN1, NCOA2, CHRNA4, ESR1, ESR2
Estradiol dienanthate (approved): ESRRG, HSD17B2, NR1I2, GPER1, MT-ATP6, BECN1, NCOA2, CHRNA4, ESR1, ESR2
Estradiol valerate (approved): ESRRG, HSD17B2, NR1I2, GPER1, MT-ATP6, BECN1, NCOA2, CHRNA4, ESR1, ESR2
Flumethasone (approved): ESRRG, NR3C1, ESRRA, ESRRB
Fluocinonide (approved): ESRRG, NR3C1, SMO, ESRRA, ESRRB
Flurandrenolide (approved): ESRRG, NR3C1, ESRRA, ESRRB
